Structure: bladder fundus
Species: Mus musculus
Database: Alliance of Genome Resources curated wild-type expression
Description: The bladder fundus (syn: bladder dome) (TS:22-TS:28) is the rounded blind-end of the bladder. Comprised of urothelium, lamina propria, detrusor muscle and serosa of bladder fundus.
Identifier: EMAPA:35173
Parent terms: part of bladder
Child terms with annotated genes: urothelium of bladder fundus (169); detrusor muscle of bladder fundus (34); serosa of bladder fundus (17); lamina propria of bladder fundus (9); nerve of bladder fundus (3)
Aspect: anatomical structure

Genes expressed here (87):
- Clca1 (chloride channel accessory 1): (TS23, RNA in situ) PMID:21267068
- Dhrs3 (dehydrogenase/reductase 3): (TS23, RNA in situ) PMID:21267068
- Lum (lumican): (TS23, RNA in situ) PMID:21267068
- Krt4 (keratin 4): (TS23, RNA in situ) PMID:21267068
- Sema3f (sema domain, immunoglobulin domain (Ig), short basic domain, secreted, (semaphorin) 3F): (TS23, RNA in situ) PMID:21267068
- Tbc1d8 (TBC1 domain family, member 8): (TS23, RNA in situ) PMID:21267068
- Adh1 (alcohol dehydrogenase 1 (class I)): (TS23, RNA in situ) PMID:21267068
- Hip1r (huntingtin interacting protein 1 related): (TS23, RNA in situ) PMID:21267068
- Plcd1 (phospholipase C, delta 1): (TS23, RNA in situ) PMID:21267068
- Itga4 (integrin alpha 4): (TS23, RNA in situ) PMID:21267068
- Bspry (B-box and SPRY domain containing): (TS23, RNA in situ) PMID:21267068
- Mboat1 (membrane bound O-acyltransferase domain containing 1): (TS23, RNA in situ) PMID:21267068
- Acsm3 (acyl-CoA synthetase medium-chain family member 3): (TS23, RNA in situ) PMID:21267068
- Cdcp1 (CUB domain containing protein 1): (TS23, RNA in situ) PMID:21267068
- Tacstd2 (tumor-associated calcium signal transducer 2): (TS23, RNA in situ) PMID:21267068
- Chst15 (carbohydrate sulfotransferase 15): (TS23, RNA in situ) PMID:21267068
- Ermp1 (endoplasmic reticulum metallopeptidase 1): (TS23, RNA in situ) PMID:21267068
- Lama5 (laminin, alpha 5): (TS23, RNA in situ) PMID:21267068
- Epb41l2 (erythrocyte membrane protein band 4.1 like 2): (TS23, RNA in situ) PMID:21267068
- Prss8 (serine protease 8 (prostasin)): (TS23, RNA in situ) PMID:21267068
- Fah (fumarylacetoacetate hydrolase): (TS23, RNA in situ) PMID:21267068
- Ppl (periplakin): (TS23, RNA in situ) PMID:21267068
- Sema4g (sema domain, immunoglobulin domain (Ig), transmembrane domain (TM) and short cytoplasmic domain, (semaphorin) 4G): (TS23, RNA in situ) PMID:21267068
- Rxra (retinoid X receptor alpha): (TS23, RNA in situ) PMID:21267068
- Lamc2 (laminin, gamma 2): (TS23, RNA in situ) PMID:21267068
- Npepps (aminopeptidase puromycin sensitive): (TS23, RNA in situ) PMID:21267068
- Krt15 (keratin 15): (TS23, RNA in situ) PMID:21267068
- Entpd3 (ectonucleoside triphosphate diphosphohydrolase 3): (TS23, RNA in situ) PMID:21267068
- S100a14 (S100 calcium binding protein A14): (TS23, RNA in situ) PMID:21267068
- Ppme1 (protein phosphatase methylesterase 1): (TS23, RNA in situ) PMID:21267068
- AI593442 (expressed sequence AI593442): (TS23, RNA in situ) PMID:21267068
- Aplp2 (amyloid beta precursor-like protein 2): (TS23, RNA in situ) PMID:21267068
- Zfp281 (zinc finger protein 281): (TS23, RNA in situ) PMID:21267068
- B4galnt2 (beta-1,4-N-acetyl-galactosaminyl transferase 2): (TS23, RNA in situ) PMID:21267068
- Nectin4 (nectin cell adhesion molecule 4): (TS23, RNA in situ) PMID:21267068
- Msln (mesothelin): (TS23, RNA in situ) PMID:21267068
- Gas6 (growth arrest specific 6): (TS23, RNA in situ) PMID:21267068
- Rassf6 (Ras association (RalGDS/AF-6) domain family member 6): (TS23, RNA in situ) PMID:21267068
- Upk3a (uroplakin 3A): (TS23, RNA in situ) PMID:21267068
- Uchl1 (ubiquitin carboxy-terminal hydrolase L1): (TS23, RNA in situ) PMID:21267068
- Dynlt3 (dynein light chain Tctex-type 3): (TS23, RNA in situ) PMID:21267068
- Cldn4 (claudin 4): (TS23, RNA in situ) PMID:21267068
- Stxbp2 (syntaxin binding protein 2): (TS23, RNA in situ) PMID:21267068
- Pparg (peroxisome proliferator activated receptor gamma): (TS23, RNA in situ) PMID:21267068
- Gsta4 (glutathione S-transferase, alpha 4): (TS23, RNA in situ) PMID:21267068
- Grhl2 (grainyhead like transcription factor 2): (TS23, RNA in situ) PMID:21267068
- Melk (maternal embryonic leucine zipper kinase): (TS23, RNA in situ) PMID:21267068
- Arrdc1 (arrestin domain containing 1): (TS23, RNA in situ) PMID:21267068
- Perp (PERP, TP53 apoptosis effector): (TS23, RNA in situ) PMID:21267068
- Mal2 (mal, T cell differentiation protein 2): (TS23, RNA in situ) PMID:21267068
- Slc1a5 (solute carrier family 1 (neutral amino acid transporter), member 5): (TS23, RNA in situ) PMID:21267068
- Tpbg (trophoblast glycoprotein): (TS23, RNA in situ) PMID:21267068
- Pla2g4a (phospholipase A2, group IVA (cytosolic, calcium-dependent)): (TS23, RNA in situ) PMID:21267068
- Krt10 (keratin 10): (TS23, RNA in situ) PMID:21267068
- Snx5 (sorting nexin 5): (TS23, RNA in situ) PMID:21267068
- Arrb1 (arrestin, beta 1): (TS23, RNA in situ) PMID:21267068
- Pdgfc (platelet-derived growth factor, C polypeptide): (TS23, RNA in situ) PMID:21267068
- Plch2 (phospholipase C, eta 2): (TS23, RNA in situ) PMID:21267068
- Rnf32 (ring finger protein 32): (TS23, RNA in situ) PMID:21267068
- Tspan13 (tetraspanin 13): (TS23, RNA in situ) PMID:21267068
- Upk1a (uroplakin 1A): (TS23, RNA in situ) PMID:21267068
- Tmem50b (transmembrane protein 50B): (TS23, RNA in situ) PMID:21267068
- Ppargc1a (peroxisome proliferative activated receptor, gamma, coactivator 1 alpha): (TS23, RNA in situ) PMID:21267068
- Itga3 (integrin alpha 3): (TS23, RNA in situ) PMID:21267068
- Clca3b (chloride channel accessory 3B): (TS23, RNA in situ) PMID:21267068
- Cdca7l (cell division cycle associated 7 like): (TS23, RNA in situ) PMID:21267068
- Krt18 (keratin 18): (TS23, RNA in situ) PMID:21267068
- Gpr35 (G protein-coupled receptor 35): (TS23, RNA in situ) PMID:21267068
- Ca3 (carbonic anhydrase 3): (TS23, RNA in situ) PMID:21267068
- Scnn1g (sodium channel, nonvoltage-gated 1 gamma): (TS23, RNA in situ) PMID:21267068
- Ssh3 (slingshot protein phosphatase 3): (TS23, RNA in situ) PMID:21267068
- Uchl5 (ubiquitin carboxyl-terminal esterase L5): (TS23, RNA in situ) PMID:21267068
- Ca2 (carbonic anhydrase 2): (TS23, RNA in situ) PMID:21267068
- Ppfibp2 (PTPRF interacting protein, binding protein 2 (liprin beta 2)): (TS23, RNA in situ) PMID:21267068
- Anxa1 (annexin A1): (TS23, RNA in situ) PMID:21267068
- Tgif1 (TGFB-induced factor homeobox 1): (TS23, RNA in situ) PMID:21267068
- Bcl2l14 (BCL2 like 14): (TS23, RNA in situ) PMID:21267068
- Sdc4 (syndecan 4): (TS23, RNA in situ) PMID:21267068
- Krt13 (keratin 13): (TS23, RNA in situ) PMID:21267068
- Hoxa13 (homeobox A13): (TS23, RNA in situ) PMID:21267068
- Aldh3b2 (aldehyde dehydrogenase 3 family, member B2): (TS23, RNA in situ) PMID:21267068
- Hoxb13 (homeobox B13): (TS23, RNA in situ) PMID:21267068
- Ezr (ezrin): (TS23, RNA in situ) PMID:21267068
- Pno1 (partner of NOB1 homolog): (TS23, RNA in situ) PMID:21267068
- Ripk4 (receptor-interacting serine-threonine kinase 4): (TS23, RNA in situ) PMID:21267068
- Tmprss2 (transmembrane protease, serine 2): (TS23, RNA in situ) PMID:21267068
- Gstt3 (glutathione S-transferase, theta 3): (TS23, RNA in situ) PMID:21267068

Further genes annotated to more specific terms (182):
4930555K19Rik Ablim1 Acta2 Ahr Aip Ankfy1 Anxa8 Atf2 Axin2 Bach1 Bach2 Baz2a Bfar Brca1 Brd2 Brd3 Brd9 Calca Cbl Cdh1 Cebpa Cers5 Chd4 Cic Cnot7
Cops3 Cops4 Cops6 Cux2 Dcun1d3 Deaf1 Dnmt1 Dpf1 Dpf2 Dpf3 Dsg2 E2f6 Eea1 Eif4h Elf2 Elf3 Esrrg Fos Foxk2 Foxl1 Gata2 Gata3 Gtf2a1 Gtf3a Hand1
Hand2 Hic2 Hivep1 Hivep2 Hmbox1 Hmgb2 Hmgxb3 Hoxc8 Hoxc9 Hoxd3 Id1 Id4 Ikzf1 Irf5 Kcnk1 Kdm1a Kdm4b Kif1a Kif1b Klf17 Klhl9 Kmt2c Krt14 Lcor Ldb3
Lims2 Lmo1 Lztr1 Mafg Mef2c Mef2d Meis1 Mnt Mpnd Mybl2 Myt1l Naip2 Ncoa1 Ndrg2 Ndrg3 Nfe2l1 Nfkb1 Nr1d1 Nr2c1 Nr3c1 Onecut1 Otp P2rx1 Pax3 Pbrm1
Pcgf3 Phf1 Phip Phox2a Pias1 Pknox1 Plekhh1 Plxna2 Pou2af1 Pou2f2 Pou3f1 Pou6f1 Prickle3 Prph Pxn Qrich1 Ring1 Rlf Rnf111 Rnf112 Rnf113a1 Rnf130 Rnf14 Rnf41 Rnf44
Rtn2 Rxrb Satb1 Sim2 Six1 Six2 Six4 Six6 Slc14a1 Slc18a3 Smad9 Sox18 Sox2 Sqstm1 Stat3 Tcf7 Tead1 Tfap2c Thap7 Thbs3 Tjp2 Tomm6 Tox Trim16 Trim2
Trim3 Trim35 Trim47 Trim68 Trim8 Trim9 Trp63 Tspan12 Ttr Uhrf2 Wdfy2 Zbtb1 Zbtb16 Zbtb22 Zcchc14 Zfp1 Zfp27 Zfp276 Zfp28 Zfp318 Zfp426 Zfp445 Zfp467 Zfp612 Zfp639
Zfp787 Zfp90 Zfr Zmynd19 Zmynd8 Znrf1 Zscan21
